Organism: Bos taurus
Source: Gene Ontology annotations
Aspect: biological process
Evidence codes: IBA biological aspect of ancestor; IEA electronic annotation; ISS sequence or structural similarity

Genes annotated directly (2):
- GBA1 (glucosylceramidase beta 1): involved in, IEA; ISS; IBA
- GBA2 (glucosylceramidase beta 2): involved in, IEA

GO term: glucosylceramide catabolic process
The chemical reactions and pathways resulting in the breakdown of glucosylceramides, any compound formed by the replacement of the glycosidic hydroxyl group of a cyclic form of glucose by a ceramide group.
Identifier: GO:0006680
Synonyms: glucosylceramide breakdown; glucosylceramide catabolism; glucosylceramide degradation
Parent terms: is a glucosylceramide metabolic process; is a glycosylceramide catabolic process
